# il12a

Organism: Homo sapiens
Source: Harmonizome dataset GeneRIF Biological Term Annotations
Set type: biological term
Association: gene-biological term associations from literature-supported statements describing functions of genes
Measurement: association by literature curation

interleukin 12A. This gene encodes a subunit of a cytokine that acts on T and natural killer cells, and has a broad array of biological activities. The cytokine is a disulfide-linked heterodimer composed of the 35-kD subunit encoded by this gene, and a 40-kD subunit that is a member of the cytokine receptor family. This cytokine is required for the T-cell-independent induction of interferon (IFN)-gamma, and is important for the differentiation of both Th1 and Th2 cells. The responses of lymphocytes to this cytokine are mediated by the activator of transcription protein STAT4. Nitric oxide synthase 2A (NOS2A/NOS2) is found to be required for the signaling process of this cytokine in innate immunity. [provided by RefSeq, Jul 2008] (NCBI Entrez Gene Database, 3592)

Genes (11):
- SIRT1 (sirtuin 1)
- TNFRSF1A (TNF receptor superfamily member 1A)
- IL12RB2 (interleukin 12 receptor subunit beta 2)
- IL12RB1 (interleukin 12 receptor subunit beta 1)
- REL (REL proto-oncogene, NF-kB subunit)
- GOLM1 (golgi membrane protein 1)
- IL10 (interleukin 10)
- IL12A (interleukin 12A)
- IL12B (interleukin 12B)
- IL23A (interleukin 23 subunit alpha)
- IL7R (interleukin 7 receptor)
